Meckel syndrome 2
Xenopus tropicalis, Alliance of Genome Resources disease annotations

A Meckel syndrome that has material basis in an autosomal recessive mutation of the TMEM216 gene on chromosome 11q12.2.

Identifier: DOID:0070116
Synonyms: Meckel-Gruber syndrome, type 2; Meckel syndrome type 2; MKS2
Parent terms: is a Meckel syndrome; is a polycystic kidney disease; is a Encephalocele; is a Ciliary Motility Disorders
Evidence codes: IEA electronic annotation

Associated genes (1):
- tmem216 (transmembrane protein 216): implicated via orthology, IEA based on TMEM216 (Hsa)
